# endoribonuclease complex

Organism: Schizosaccharomyces pombe
Source: Gene Ontology annotations
Aspect: cellular component
Evidence codes: IEA electronic annotation

A protein complex which is capable of endoribonuclease activity.

Genes annotated directly (3):
- pop8 (RNase P and RNase MRP subunit Pop8): part of, IEA
- rpr2 (RNase P subunit Rpr2): part of, IEA
- rpp21 (RNase MRP subunit): part of, IEA

Further genes annotated to more specific terms (22):
grc3 mdn1 rpl701 sen15 pop100 crb3 dhp1 sen54 las1 rmp1 pop4 ipi1 rix1 sen2 rpp1 sen34 pop23 pop6 pop7 din1 rpp40 pop5

Identifier: GO:1902555
Parent terms: is a endonuclease complex
Child terms with annotated genes: ribonuclease MRP complex (12); tRNA-intron endonuclease complex (4); ribonuclease P complex (11); Las1 complex (4); rixosome complex (6)
